Phenotype: Reduced tissue gamma-glutamyltransferase activity
Species: Homo sapiens
Database: Human Phenotype Ontology gene annotations
Description: Activity of gamma-glutamyltransferase in the tissues below the lower limit of normal. The activity can be measured in multiple tissues including leukocytes and cultured fibroblasts.
Identifier: HP:6000578
Synonyms: Reduced tissue gamma-glutamyl transpeptidase activity
Parent terms: is a Abnormal tissue enzyme concentration or activity

Genes with this phenotype in their diseases (1):
- GGT1 (gamma-glutamyltransferase 1): gamma-glutamyl transpeptidase deficiency (OMIM:231950, 2/2); Gamma-glutamyl transpeptidase deficiency (ORPHA:33573, very frequent)
